microRNA set: positive regulation of monocyte chemotactic protein-1 production (GO:0071639)
Species: Homo sapiens
Database: miEAA, GO Annotations indirect mature

microRNAs (167):
hsa-miR-615-3p, hsa-miR-6852-5p, hsa-miR-3941, hsa-miR-3065-5p, hsa-miR-362-3p, hsa-miR-300, hsa-miR-383-3p, hsa-miR-361-5p, hsa-miR-548s, hsa-miR-15a-3p, hsa-miR-6883-5p, hsa-miR-532-5p, hsa-miR-6833-3p, hsa-miR-106b-5p, hsa-miR-33b-5p, hsa-miR-3689c, hsa-miR-98-3p, hsa-miR-4316, hsa-miR-16-1-3p, hsa-miR-6736-3p, hsa-miR-6799-5p, hsa-miR-4770, hsa-miR-4753-3p, hsa-miR-23a-5p, hsa-miR-6513-5p,
hsa-miR-210-3p, hsa-miR-3182, hsa-miR-1185-5p, hsa-miR-3187-3p, hsa-miR-6819-3p, hsa-miR-6086, hsa-miR-543, hsa-miR-33b-3p, hsa-miR-8052, hsa-miR-6785-5p, hsa-miR-498-5p, hsa-miR-214-3p, hsa-miR-32-5p, hsa-miR-8485, hsa-miR-3913-5p, hsa-miR-6792-3p, hsa-miR-3122, hsa-miR-4746-3p, hsa-miR-335-5p, hsa-miR-6783-3p, hsa-miR-2682-3p, hsa-miR-4763-3p, hsa-miR-1468-5p, hsa-miR-4768-5p, hsa-miR-6809-3p,
hsa-miR-4537, hsa-miR-7106-5p, hsa-miR-143-3p, hsa-miR-204-5p, hsa-miR-7844-5p, hsa-miR-381-3p, hsa-miR-6743-3p, hsa-miR-6499-3p, hsa-miR-450a-1-3p, hsa-miR-151a-3p, hsa-miR-4708-5p, hsa-miR-365b-5p, hsa-miR-486-3p, hsa-miR-33a-5p, hsa-miR-627-3p, hsa-miR-130b-5p, hsa-miR-6779-5p, hsa-miR-2115-3p, hsa-miR-30c-2-3p, hsa-miR-3614-5p, hsa-miR-877-3p, hsa-miR-99b-3p, hsa-miR-7109-3p, hsa-miR-129-5p, hsa-miR-363-5p,
hsa-miR-206, hsa-miR-6780a-5p, hsa-miR-887-5p, hsa-miR-7152-5p, hsa-miR-6745, hsa-miR-3605-5p, hsa-miR-4777-3p, hsa-miR-216b-5p, hsa-miR-7-1-3p, hsa-miR-6817-3p, hsa-miR-23b-5p, hsa-miR-939-3p, hsa-miR-4740-3p, hsa-miR-7-2-3p, hsa-miR-214-5p, hsa-miR-1343-3p, hsa-miR-603, hsa-miR-5003-5p, hsa-miR-6788-5p, hsa-miR-4672, hsa-miR-331-3p, hsa-miR-5693, hsa-miR-340-5p, hsa-miR-181a-5p, hsa-miR-2392,
hsa-miR-4279, hsa-miR-539-5p, hsa-miR-365a-5p, hsa-miR-1273h-5p, hsa-miR-2467-3p, hsa-miR-6811-3p, hsa-miR-106a-5p, hsa-miR-1193, hsa-miR-6793-3p, hsa-miR-4701-5p, hsa-miR-3165, hsa-miR-887-3p, hsa-miR-6778-3p, hsa-miR-3679-5p, hsa-miR-7150, hsa-miR-24-3p, hsa-miR-7977, hsa-miR-6747-3p, hsa-miR-4766-5p, hsa-miR-497-5p, hsa-miR-4736, hsa-miR-30c-1-3p, hsa-miR-501-5p, hsa-miR-6514-3p, hsa-miR-3689a-3p,
hsa-miR-6781-3p, hsa-miR-5190, hsa-miR-3199, hsa-miR-3678-3p, hsa-miR-642a-3p, hsa-miR-4728-5p, hsa-miR-6727-3p, hsa-miR-580-3p, hsa-miR-329-3p, hsa-miR-588, hsa-miR-4284, hsa-miR-4643, hsa-miR-6742-3p, hsa-miR-21-5p, hsa-miR-4637, hsa-miR-6749-3p, hsa-miR-4722-3p, hsa-miR-203a-3p, hsa-miR-1294, hsa-miR-149-3p, hsa-miR-502-5p, hsa-miR-1207-5p, hsa-miR-6787-3p, hsa-miR-30b-3p, hsa-miR-548c-3p,
hsa-miR-466, hsa-miR-6877-3p, hsa-miR-4435, hsa-miR-642b-3p, hsa-miR-22-3p, hsa-miR-216a-5p, hsa-miR-1976, hsa-miR-4695-3p, hsa-miR-186-5p, hsa-miR-3689b-3p, hsa-miR-6505-5p, hsa-miR-6088, hsa-miR-4691-5p, hsa-miR-3074-5p, hsa-miR-377-5p, hsa-miR-1-3p, hsa-miR-4257
